Pathway: Isobutyryl-CoA Dehydrogenase Deficiency
Species: Rattus norvegicus
Database: SMPDB, Enrichment Map gene sets
Identifier: SMP0000523
Note: members projected from human orthologs

Genes (26):
Abat Acaa2 Acadm Acads Acadsb Acat1 Aldh2 Aldh6a1 Aox1 Auh Bcat1 Bckdha Bckdhb Dbt Dld Echs1 Hibadh Hibch Hmgcl Hmgcs2 Hsd17b10 Ivd Mccc1 Mccc2 Oxct1
Pccb
